# intracellular mRNA localization

Organism: Drosophila melanogaster
Source: Gene Ontology annotations
Aspect: biological process
Evidence codes: IBA biological aspect of ancestor; IMP mutant phenotype; NAS non-traceable author statement; TAS traceable author statement

Any process in which mRNA is transported to, or maintained in, a specific location within the cell.

Genes annotated directly (20):
- stau (staufen): involved in, IMP PMID:29580384; IBA
- spn-E (spindle E): involved in, IMP PMID:9362456; TAS PMID:9642168
- Dhc64C (Dynein heavy chain 64C): involved in, TAS PMID:12477402
- Lis-1 (Lissencephaly-1): involved in, IMP PMID:10993674; IMP PMID:23918939
- wisp (wispy): involved in, IMP PMID:10747060
- BicD (Bicaudal D): involved in, IMP PMID:15530398
- egl (egalitarian): involved in, TAS PMID:12446149; IMP PMID:15530398; IBA
- cup (cup): involved in, IMP PMID:18082158
- rump (rumpelstiltskin): involved in, IMP PMID:18234721
- mus301 (mutagen-sensitive 301): involved in, IMP PMID:9362456; TAS PMID:9642168
- spn-D (spindle D): involved in, IMP PMID:9362456; TAS PMID:9642168
- okr (okra): involved in, TAS PMID:9642168
- spn-B (spindle B): involved in, IMP PMID:9362456; TAS PMID:9642168
- vas (vasa): involved in, TAS PMID:9642168; TAS PMID:9988212
- tud (tudor): involved in, TAS PMID:9988212
- fs(1)K10 (female sterile (1) K10): involved in, TAS PMID:11700288; TAS PMID:9642168
- spn-A (spindle A): involved in, IMP PMID:9362456; TAS PMID:9642168
- sqd (squid): involved in, TAS PMID:11700288; TAS PMID:12441250; NAS PMID:12446149; TAS PMID:9642168
- csul (capsuleen): involved in, IMP PMID:17164419
- mael (maelstrom): involved in, TAS PMID:11700288; IMP PMID:9409682

Further genes annotated to more specific terms (42):
asun, aub, bic, btz, capu, CG7483, Chc, chic, CkIIalpha, CkIIbeta, D, DCP1, DCP2, DCTN2-p50, exu, Ge-1, glo, Grip128, Grip75, Hrb27C, Hsp83, jvl, Khc, lost, lsn,
mago, Mer, msps, orb, osk, par-1, Pat1, Rab6, Rbsn-5, SmD3, spir, Sry-delta, swa, Tm1, tsu, Vps25, Vps36

Identifier: GO:0008298
Synonyms: establishment and maintenance of intracellular RNA localization; intracellular mRNA localisation; mRNA localization, intracellular
Parent terms: is a RNA localization
Child terms with annotated genes: intracellular mRNA localization involved in pattern specification process (47)
